Gene set: external iliac artery
Species: Homo sapiens
Database: Harmonizome dataset TISSUES Text-mining Tissue Protein Expression Evidence Scores
Description: The outer branch of the common iliac artery on either side of the body that passes beneath the inguinal ligament to become the femoral artery. (BRENDA Tissue and Enzyme Source Ontology, BTO_0004666)
Set type: tissue
Association: protein-tissue associations from automated text-mining of biomedical literature
Measurement: association by text-mining

Genes (49):
- AAAS (aladin WD repeat nucleoporin)
- XAGE2 (X antigen family member 2)
- SYNRG (synergin gamma)
- USH1G (USH1 protein network component sans)
- FGF13 (fibroblast growth factor 13)
- MBTPS2 (membrane bound transcription factor peptidase, site 2)
- IGLV3-10 (immunoglobulin lambda variable 3-10)
- GP1BA (glycoprotein Ib platelet subunit alpha)
- KDM6A (lysine demethylase 6A)
- PLAT (plasminogen activator, tissue type)
- COIL (coilin)
- GIPC1 (GIPC PDZ domain containing family member 1)
- MEOX2 (mesenchyme homeobox 2)
- APBB1 (amyloid beta precursor protein binding family B member 1)
- PEG10 (paternally expressed 10)
- NOVA2 (NOVA alternative splicing regulator 2)
- SST (somatostatin)
- KLK3 (kallikrein related peptidase 3)
- NAA50 (N-alpha-acetyltransferase 50, NatE catalytic subunit)
- VEGFA (vascular endothelial growth factor A)
- ASNS (asparagine synthetase (glutamine-hydrolyzing))
- INS (insulin)
- UROD (uroporphyrinogen decarboxylase)
- NOTCH1 (notch receptor 1)
- CHL1 (cell adhesion molecule L1 like)
- ANGPT1 (angiopoietin 1)
- MTHFR (methylenetetrahydrofolate reductase)
- P2RX4 (purinergic receptor P2X 4)
- ARHGEF12 (Rho guanine nucleotide exchange factor 12)
- CAMK2B (calcium/calmodulin dependent protein kinase II beta)
- VIPR1 (vasoactive intestinal peptide receptor 1)
- P2RX1 (purinergic receptor P2X 1)
- P2RX2 (purinergic receptor P2X 2)
- BPI (bactericidal permeability increasing protein)
- GCG (glucagon)
- HAS1 (hyaluronan synthase 1)
- XRCC6 (X-ray repair cross complementing 6)
- SSTR2 (somatostatin receptor 2)
- PCNA (proliferating cell nuclear antigen)
- SCN10A (sodium voltage-gated channel alpha subunit 10)
- FGF2 (fibroblast growth factor 2)
- FBXL20 (F-box and leucine rich repeat protein 20)
- FGF1 (fibroblast growth factor 1)
- ALB (albumin)
- BSG (basigin (Ok blood group))
- HFE (homeostatic iron regulator)
- ANGPT2 (angiopoietin 2)
- F8 (coagulation factor VIII)
- NOS3 (nitric oxide synthase 3)
